Organism: Danio rerio
Source: Gene Ontology annotations
Aspect: biological process
Evidence codes: IBA biological aspect of ancestor; ISS sequence or structural similarity

Genes annotated directly (2):
- slc15a2 (solute carrier family 15 member 2): involved in, ISS; IBA
- slc15a4 (solute carrier family 15 member 4): involved in, IBA

GO term: dipeptide import across plasma membrane
The directed movement of a dipeptide from outside of a cell, across the plasma membrane and into the cytosol.
Identifier: GO:0140206
Parent terms: is a dipeptide transmembrane transport; is a oligopeptide import across plasma membrane
